Organism: Homo sapiens
Source: Gene Ontology annotations
Aspect: cellular component
Evidence codes: TAS traceable author statement

Genes annotated directly (1):
- COL13A1: part of, TAS PMID:21421911; TAS PMID:2459707; TAS PMID:9624150

GO term: collagen type XIII trimer
A collagen homotrimer of alpha1(XIII) chains; type XIII collagen triple helices span the plasma membrane.
Identifier: GO:0005600
Parent terms: is a transmembrane collagen trimer
